GO term: uracil DNA N-glycosylase activity
Species: Arabidopsis thaliana
Database: Gene Ontology annotations
Description: Catalysis of the cleavage of the N-C1' glycosidic bond between the damaged DNA base and the deoxyribose sugar, releasing a free base and leaving an apyrimidinic (AP) site. Enzymes with this activity recognize and remove uracil bases in DNA that result from the deamination of cytosine or the misincorporation of dUTP opposite an adenine.
Identifier: GO:0004844
Synonyms: uracil-DNA glycosylase activity
Parent terms: is a deaminated base DNA N-glycosylase activity
Aspect: molecular function
Evidence codes: IBA biological aspect of ancestor; IDA direct assay; IEA electronic annotation; IMP mutant phenotype

Genes annotated directly (1):
- UNG (uracil dna glycosylase): enables, IDA PMID:20056608; IMP PMID:37278489; IEA; IBA
